box C/D methylation guide snoRNP complex binding
Homo sapiens, Gene Ontology annotations

Binding to a box C/D methylation guide snoRNP complex.

Identifier: GO:0062064
Parent terms: is a snoRNP binding
Aspect: molecular function
Evidence codes: IBA biological aspect of ancestor; IDA direct assay

Genes annotated directly (1):
- NOPCHAP1 (NOP protein chaperone 1): enables, IDA PMID:33367824; IBA
